Pathway: Endogenous TLR signaling
Species: Rattus norvegicus
Database: NCI-Nature Pathway Interaction Database, Enrichment Map gene sets
Note: members projected from human orthologs

Genes (20):
Bgn, Cd14, Chuk, Hspd1, Ikbkb, Ikbkg, Irak1, Irak2, Irak4, Myd88, Rhoa, S100a8, S100a9, Sftpa1, Tirap, Tlr2, Tlr3, Tlr4, Tlr6, Vcan
